Gene set: PAK1 human kinase ARCHS4 coexpression
Species: Homo sapiens
Database: Enrichr library ARCHS4 Kinases Coexp
Set type: genes whose expression correlates most with the named gene across public RNA-seq samples
Resource: http://amp.pharm.mssm.edu/archs4

Genes (299):
AF131216.1, CA11, IQSEC1, KCNJ4, NRXN2, PPP2R2C, FBXO41, SV2B, HPCAL4, SYT2, NCS1, PDZD4, GCA, KIAA0513, MAPK7, SYNGR1, PTPN5, SYN2, SNCB, MAP1A, RIMS4, HSPA12A, CAMKK2, AIFM3, ZNF365,
CCK, JPH3, DMTN, CHRM1, KIF5A, VSNL1, SLC22A17, TNFRSF10C, SV2A, CAMK2G, GRIN2A, KCNT1, RAB3A, ATP6V1G2, ADGRL1, SCN1B, PI4KA, CABP1, TSPAN7, GRM5, GANC, PDE2A, STXBP5L, ADGRE3, PANX2,
ASPNAT, DIRAS1, LMTK3, JPH4, CCDC149, IGSF8, MAPK8IP1, KCNH1, VAMP2, DLGAP1, CAMK2A, KIAA1549L, DUX4L28, SIRPA, PAQR7, GABRA1, LILRA6, NDRG2, AC003002.6, NYAP1, HAPLN4, UNC5A, ARHGDIG, DIRAS2, KCNC2,
GALNT17, ABTB1, CASKIN1, RASSF2, RAP1GAP2, MYO1F, TCEAL6, ZNF350, ADAM11, KIF1A, CDK5R2, METTL13, SLC17A7, CTXN3, GRM4, NAP1L2, PNMA3, MAP3K10, CXCR2, SULT4A1, FAM163B, SCN2A, CMTM3, YWHAG, CAMKK1,
DOCK3, GABBR1, CEND1, CLSTN3, ATP2B3, PRKCG, NAPB, STXBP1, PIANP, PPP2R1A, PNMA8B, RP5-1187M17.10, WBP2, GNAO1, PITPNM3, ADORA1, BCL2L2, CACNG3, CLIP3, PPP3R1, IDS, CEACAM3, TMOD2, BSN, GRIN1,
GUSBP2, BCL11A, CNTNAP1, VSIR, KCNH3, ENO2, KCNAB2, CHD5, C10orf95, CAMK2B, DNM1, SYP, TECPR2, RITA1, MTMR14, DGKZ, KIF3C, SMIM10L2A, TMEM151B, GPR162, RP11-1415C14.3, CPLX2, IQSEC3, TEF, RIMS3,
NRGN, PRKCZ, ATP2B2, GABRD, RASGRF1, SPRYD3, PDE7A, KCNQ2, OSTN, AK5, MAPK8IP2, ARHGAP26, PRKAR1B, RAB11FIP4, PACSIN1, MAST3, CHN1, SYN1, CALM1, NGEF, MAPK8IP3, SLC6A17, FAM131B, TMEM130, HPCA,
SLC25A23, KCNA1, STX1A, DNAJC6, RPH3A, GABARAPL1, UNC13A, P2RY13, GDI1, CTDSP2, PHF24, CLSTN1, SCAMP5, FRMPD4, CPNE6, NDRG4, ADCY1, FPR2, NCF2, IFNGR2, PCDHGC5, BRSK1, CALM3, CADM3, FAIM2,
PPP1R36, SCN8A, SOHLH1, SMIM43, LMTK1, KCNA2, FCGR3B, SNPH, RAB6B, APLP1, ANKRD24, PRRT2, DEAF1, JAK3, NCDN, DLGAP3, VXN, TUBB4A, MLC1, MSTO1, RAPGEF4, PTK2B, LRTM2, AGAP2, GRIA2,
YWHAH, OLFM1, KCNJ9, B3GAT1, ATP1A3, WDR88, PHYHIP, SIGLEC5, HERC3, CBX7, LYNX1, SPTBN4, GLT1D1, TBX1, SLC12A5, RBFOX1, STX1B, SLC45A4, DLG4, SRCIN1, MAPRE3, ABR, SEPTIN5, GAS7, CAMTA2,
INPP5D, LGI3, TMEM59L, VOPP1, HCN2, SNAP91, DDN, RTN3, FPR1, YPEL3, TTBK1, KBTBD11, RUNDC3A, SNAP25, PSD, SYT1, SLC8A2, KNDC1, SIRPB2, STMN3, IQSEC2, ADGRB2, SEPTIN3, PRKCB, TEKT3,
PGBD5, INPP4A, SHANK1, SCN2B, MGAT5B, TMEM248, NFAM1, ZDHHC18, RP11-163E9.1, PPFIA4, CXCR1, OPCML, ATXN7L3, NPTXR, MNDA, TPPP, ITPK1, SLC6A7, CDH22, CPLX1, PRRT1, KCNS1, MTURN, SH3GL2
